Organism: Homo sapiens
Source: Orphanet rare diseases and associated genes

Associated genes (2):
- KCNJ2 (potassium inwardly rectifying channel subfamily J member 2): disease-causing germline mutation(s), PMID:20301441 PMID:16571646
- KCNJ5 (potassium inwardly rectifying channel subfamily J member 5): disease-causing germline mutation(s), PMID:24574546

Disease: Andersen-Tawil syndrome
A rare disorder characterized by periodic muscle paralysis, prolongation of the QT interval with a variety of ventricular arrhythmias (leading to predisposition to sudden cardiac death) and characteristic physical features: short stature, scoliosis, low-set ears, hypertelorism, broad nasal root, micrognathia, clinodactyly, brachydactyly and syndactyly.
Identifier: ORPHA:37553
Parent terms: is a Genetic cardiac rhythm disease; is a Neurological muscular channelopathy due to a genetic potassium channel defect; is a Genetic periodic paralysis; is a Periodic paralysis
